# ascospore-type prospore assembly

Organism: Nakaseomyces glabratus CBS 138
Source: Gene Ontology annotations
Aspect: biological process
Evidence codes: IEA electronic annotation

During ascospore formation, the process in which each haploid nucleus becomes encapsulated by a double membrane.

Genes annotated directly: acts upstream of or within, IEA (4):
- GAS5 (1,3-beta-glucanosyltransferase)
- VPS27 (ESCRT-0 subunit protein VPS27)
- CAGL0K02761g
- VPS34 (phosphatidylinositol 3-kinase VPS34)

Further genes annotated to more specific terms (6):
CAGL0E06160g CAGL0G06358g CAGL0G06754g CAGL0I07271g CAGL0J10450g CAGL0L10472g

Identifier: GO:0031321
Synonyms: ascospore-type prospore formation
Parent terms: is a developmental process involved in reproduction; is a cellular component assembly involved in morphogenesis; is a meiotic cell cycle process; part of ascospore formation
Child terms with annotated genes: ascospore-type prospore-specific spindle pole body remodeling (1); ascospore-type prospore membrane formation (6)
